Organism: Rattus norvegicus
Source: Gene Ontology annotations
Aspect: molecular function
Evidence codes: IBA biological aspect of ancestor; IEA electronic annotation; ISO sequence orthology

Genes annotated directly (1):
- Adpgk: enables, IEA; IBA; ISO

GO term: ADP-specific glucokinase activity
Catalysis of the reaction: ADP + D-glucose = AMP + D-glucose 6-phosphate.
Identifier: GO:0043843
Parent terms: is a kinase activity; is a phosphotransferase activity, alcohol group as acceptor
